Disease: primary ovarian insufficiency 16
Species: Mus musculus
Database: Alliance of Genome Resources disease annotations
Description: A primary ovarian insufficiency that is characterized by onset of amenorrhea early in the fourth decade of life, accompanied by elevated follicle-stimulating hormone levels and low estradiol levels and that has material basis in heterozygous mutation in the BNC1 gene on chromosome 15q25.
Identifier: DOID:0080873
Synonyms: genetic non-acquired premature ovarian failure; POF16; premature ovarian failure 16
Parent terms: is a autosomal dominant disease; is a primary ovarian insufficiency
Evidence codes: IEA electronic annotation; TAS traceable author statement

Associated genes (1):
- Bnc1 (basonuclin zinc finger protein 1): implicated, TAS (Bnc1<tm1.1Nju>) PMID:30010909 | implicated via orthology, IEA based on BNC1 (Hsa)
